# endocardium formation

Organism: Rattus norvegicus
Source: Gene Ontology annotations
Aspect: biological process
Evidence codes: IEA electronic annotation; ISO sequence orthology

Formation of the endocardium of the heart. The endocardium is an anatomical structure comprised of an endothelium and an extracellular matrix that forms the innermost layer of tissue of the heart, and lines the heart chambers.

Genes annotated directly (4):
- Sox18 (SRY-box transcription factor 18): acts upstream of or within, ISO
- Sox17 (SRY-box transcription factor 17): acts upstream of or within, ISO
- Ovol2 (ovo-like zinc finger 2): acts upstream of or within, ISO
- Prox1 (prospero homeobox 1): involved in, IEA; ISO

Identifier: GO:0060214
Parent terms: is a anatomical structure formation involved in morphogenesis; part of endocardium morphogenesis
